Set: EFR3A
Species: Homo sapiens
Database: Enrichr library BioPlex 2017
Set type: proteins that physically interact with the named protein or belong to its complex
Resource: http://bioplex.hms.harvard.edu/

Genes (16):
HOXB5, MMP26, LPAR4, ZNF517, GJB7, ISG20, TIGD5, RGS20, VPS4B, SDC1, SLC2A12, CHRM4, ATG3, NTRK3, HTR2C, TMEM185A
